# NR4A1 (nuclear receptor subfamily 4 group A member 1)

Organism: Homo sapiens
Source: ChEA3 tissue library, hematopoietic
Content: genes co-expressed with the factor in samples of this tissue

Co-expressed genes (300):
EGR3, CH507-42P11.8, NR4A3, NR4A2, JUNB, IER2, CSRNP1, MIDN, PIM3, KLF2, BHLHE40, PFKFB3, RTP5, BTG2, ZFP36, PPP1R15A, GADD45B, JUND, FOSL2, EGR2, TAMALIN, ICOSLG, ZC3H12A, MEF2D, FOSB,
KRT8P42, SLC6A3, FOS, PTGER4, TNFAIP3, SGK1, MYO15B, RP11-290L1.7, DUSP2, SLC25A47P1, F10, DGKD, BP-2168N6.1, PRYP4, LVRN, TPM3P3, MAGEA11, OR7D1P, RP11-735A19.3, RP11-162O12.1, MYADM, RP11-570J4.2, TPD52L3, HELT, CDK5RAP3,
RP11-480G7.3, OR11G1P, OR5W1P, RP3-358H7.1, DCLK1, RP3-425C14.7, CTC-461H2.2, DLL1, RP11-77K12.7, ASTL, RELB, VN1R7P, PER1, TOMM22P4, OR4A42P, LONRF2P1, RP11-626I20.2, CHCHD2P7, OR5D17P, OR4A5, EGR4, RP11-29O6.2, CSNK1D, RP11-131J4.12, MAPK8IP3,
GAL3ST2, UBTFL1, ATF3, CICP20, SSX9P, OR4A10P, HBEGF, SMAD7, SNAI1, ADGRE5, PRYP3, CBX4, EGR1, PTGS2, MCL1, NFKBID, RP11-322D14.1, CTDSP1, RIN3, KLF6, TENT4A, METRNL, BCL3, FMNL1, TRAF4,
CDKN1A, IL1B, FBRS, CCNL1, RP11-359I18.1, JUN, LIMD2, PLCB2, SSX6P, TRABD, PDCD1, PLK3, RP11-709P2.1, BRD2, SSX2, GPAT3, OR4A41P, REXO1, LRCH4, ZFP36L1, KDM6B, MAFK, SOCS3, SKOR2, ZCCHC12,
CICP27, LENG8, OFD1P11Y, EZR, PPAN-P2RY11, NOP53, RHOB, CBX1P5, EPS15P1, OSM, RP11-380D15.2, HTR3D, ETS2, CTB-78O21.1, EMP1, APOOP2, MAPKBP1, ARHGEF1, TRAJ18, MYO18A, ARHGAP33, ENPP7P12, RP11-414H17.2, OR4A1P, NAB2,
TSC22D3, DDX3X, CXCL2, UBALD1, KLHL40, BBOX1, TP53I13, PLEKHG2, ARHGAP4, OR8K5, CTD-2014B16.1, CXCL3, CYTH1, EIF1, DUSP5, CIITA, CIC, BRINP2, SMLR1, DUSP1, BICD1P1, PLAUR, RASGRP2, AKAP17A, TTC7A,
CLASRP, RPSAP50, FBRSL1, WDR45B, CHMP1B, ZNF316, ARID5A, KDM2A, CSF1, RP11-343B22.2, CRAMP1, MYO7B, CICP14, CCL3L3, GRAMD4, RARA, NFKBIA, CD19, POLD4, RP11-548K12.12, SH2B3, AL031601.5, RP11-144G6.13, PBXIP1, NLRP3,
NEU4, ADGRB2, ERHP2, MAFB, RPSAP7, SH3BP2, NFKBIZ, IFFO2, SF1, RP11-472F14.4, GRK2, OVCH2, MN1, CXCR4, KLF4, SPPL2B, HIP1R, ANAPC2, IGHD2-2, RP11-958N24.1, CD83, PAX5, SRRM2, FSCN2, RALGDS,
PLEKHM2, AGGF1P4, WNT1, CXCL8, CD72, TNK2, AREG, CYP51A1P1, RGCC, RBKS, GRIFIN, FAT1P1, ARHGEF18, TOPAZ1, RP5-854E16.2, INTS1, DDAH2, ARL5B, RELT, PCSK4, PDE4B, ARL8A, BTG1, CIRBP, RNF44,
TNF, PITPNM2, AC104650.1, EEF1A1, CRTC2, CTD-2033D24.2, HLA-B, USF2, TMEM259, SLC2A3, UBR1, LAPTM5, SELENOO, SBF1, CICP22, ZNF692, FAM20A, RAPGEF1, ZNF703, COX5AP2, CLCN7, PRMT2IP, KCNB2, PLXNB2, LCN8,
PLEKHO1, EMP3, NLRP1, TLE5, PKD1P1, SNN, N4BP3, MTMR10, RP11-312A15.3, NCOR2, SEPTIN10P1, TICAM1, RNF166, RP11-1319K7.1, RP11-195E2.2, TOB2, ATXN1L, MAP3K8, KREMEN2, OR4A40P, IER5, RABEP2, KLF10, ZMIZ1, ABHD17A
